# Etat Marbre

Organism: Homo sapiens
Source: DisGeNET, curated associations
Class: Disease or Syndrome

Associated genes (23):
- ACHE (acetylcholinesterase (Yt blood group)): score 0.30; CTD; 1 papers
- ADORA2A (adenosine A2a receptor): score 0.30; CTD; 1 papers
- CNR1 (cannabinoid receptor 1): score 0.30; CTD; 1 papers
- CRH (corticotropin releasing hormone): score 0.30; CTD; 1 papers
- DRD1 (dopamine receptor D1): score 0.30; CTD; 1 papers
- DRD2 (dopamine receptor D2): score 0.30; CTD; 1 papers
- DRD3 (dopamine receptor D3): score 0.30; CTD; 1 papers
- FOLR1 (folate receptor alpha): score 0.30; CTD; 1 papers
- FOSB (FosB proto-oncogene, AP-1 transcription factor subunit): score 0.30; CTD; 1 papers
- HTT (huntingtin): score 0.30; CTD; 1 papers
- NRG1 (neuregulin 1): score 0.30; CTD; 1 papers
- OPRM1 (opioid receptor mu 1): score 0.30; CTD; 1 papers
- PDYN (prodynorphin): score 0.30; CTD; 1 papers
- ATXN7 (ataxin 7): score 0.30; CTD; 1 papers
- SCN1A (sodium voltage-gated channel alpha subunit 1): score 0.30; CTD; 1 papers
- SLC12A2 (solute carrier family 12 member 2): score 0.30; CTD; 1 papers
- XK (X-linked Kx blood group antigen, Kell and VPS13A binding protein): score 0.30; CTD; 1 papers
- MICU1 (mitochondrial calcium uptake 1): score 0.30; CTD; 1 papers
- UTS2 (urotensin 2): score 0.30; CTD; 1 papers
- ARC (activity regulated cytoskeleton associated protein): score 0.30; CTD; 1 papers
- TSEN34 (tRNA splicing endonuclease subunit 34): score 0.30; CTD; 1 papers
- TSEN2 (tRNA splicing endonuclease subunit 2): score 0.30; CTD; 1 papers
- TSEN54 (tRNA splicing endonuclease subunit 54): score 0.30; CTD; 1 papers

UMLS: C0266487
